uterus hypoplasia
Mus musculus, Mouse Genome Informatics, Mammalian Phenotype annotations of single-gene genotypes

decrease in the number of normal cells in normal arrangement in the uterus, typically resulting in decreased size

Identifier: MP:0001121
Synonyms: hypoplasia of the uterus; hypoplastic uterus; metra hypoplasia; metral hypoplasia; rudimentary metra; rudimentary uterus
Parent terms: is a small uterus

Genes whose perturbation gives this phenotype (16):
- Ap3b1 (adaptor-related protein complex 3, beta 1 subunit): Ap3b1<pe>/Ap3b1<pe> PMID:32016796
- Cenpb (centromere protein B): Cenpb<tm1Khac>/Cenpb<tm1Khac> PMID:10645947
- Cga (glycoprotein hormones, alpha subunit): Cga<tm1Sac>/Cga<tm1Sac> PMID:7544315
- Cyp19a1 (cytochrome P450, family 19, subfamily a, polypeptide 1): Cyp19a1<tm1Esi>/Cyp19a1<tm1Esi> PMID:9618522
- E330023G01Rik (RIKEN cDNA E330023G01 gene): E330023G01Rik<Tn(pb-Act-RFP)1.1Zhu>/E330023G01Rik<Tn(pb-Act-RFP)1.1Zhu> PMID:24565867
- Esr1 (estrogen receptor 1 (alpha)): Esr1<tm1Ksk>/Esr1<tm1Ksk> PMID:8248223; Esr1<tm1Ksk>/Esr1<tm1Ksk> PMID:11784006; Esr1<tm1Geog>/Esr1<tm1Geog> PMID:18339713; 4 more
- Fancc (Fanconi anemia, complementation group C): Fancc<tm1Mgo>/Fancc<tm1Mgo> PMID:8704201
- Ggt1 (gamma-glutamyltransferase 1): Ggt1<tm1Zuk>/Ggt1<tm1Zuk> PMID:11089562
- Gnrhr (gonadotropin releasing hormone receptor): Gnrhr<hh>/Gnrhr<hh> PMID:15625238
- Kiss1r (KISS1 receptor): Kiss1r<tm1Coll>/Kiss1r<tm1Coll> PMID:14573733; Kiss1r<tm1Gstn>/Kiss1r<tm1Gstn> PMID:14652023
- Lbr (lamin B receptor): Lbr<Gt(XE569)Byg>/Lbr<Gt(XE569)Byg> PMID:18621876
- Lhb (luteinizing hormone beta): Lhb<tm1Kmr>/Lhb<tm1Kmr> PMID:15569941
- Lmx1a (LIM homeobox transcription factor 1 alpha): Lmx1a<dr-2J>/Lmx1a<dr-2J>; Lmx1a<dr-6J>/Lmx1a<dr-6J> PMID:10444330
- Pax8 (paired box 8): Pax8<tm1Pgr>/Pax8<tm1Pgr> PMID:17082261
- Sgpl1 (sphingosine phosphate lyase 1): Sgpl1<Gt(ROSA)78Sor>/Sgpl1<Gt(ROSA)78Sor> PMID:19056881
- Vdr (vitamin D (1,25-dihydroxyvitamin D3) receptor): Vdr<tm1Ska>/Vdr<tm1Ska> PMID:9241280
